# positive regulation of erythrocyte differentiation

Organism: Homo sapiens
Source: Harmonizome dataset GO Biological Process Annotations
Set type: biological process
Association: gene-biological process associations from curated gene annotations
Measurement: association by literature curation

Any process that activates or increases the frequency, rate or extent of erythrocyte differentiation. (Gene Ontology, GO_0045648)

Genes (19):
- ACVR1B (activin A receptor type 1B)
- ID2 (inhibitor of DNA binding 2)
- SMAP1 (small ArfGAP 1)
- HIF1A (hypoxia inducible factor 1 subunit alpha)
- GATA1 (GATA binding protein 1)
- NCKAP1L (NCK associated protein 1 like)
- FOXO3 (forkhead box O3)
- KDM1A (lysine demethylase 1A)
- ISG15 (ISG15 ubiquitin like modifier)
- TAL1 (TAL bHLH transcription factor 1, erythroid differentiation factor)
- ANKRD54 (ankyrin repeat domain 54)
- ETS1 (ETS proto-oncogene 1, transcription factor)
- HMGB2 (high mobility group box 2)
- MAPK14 (mitogen-activated protein kinase 14)
- ZNF16 (zinc finger protein 16)
- ACVR2A (activin A receptor type 2A)
- ARNT (aryl hydrocarbon receptor nuclear translocator)
- GATA2 (GATA binding protein 2)
- INHBA (inhibin subunit beta A)

Link: http://amigo.geneontology.org/amigo/term/GO:0045648
